Organism: Homo sapiens
Source: ChEA3 tissue library, colon
Content: genes co-expressed with the factor in samples of this tissue

Co-expressed genes (300):
ZNF675, FAM47E, C2orf92, GTF2IP7, ZNF891, CTB-167G5.6, SLC19A4P, TPTE2P2, KIF6, ZNF626, ZYG11A, SLC47A1, MAGI2, PDE11A, SLC22A25, ARHGAP28, SSTR2, FRRS1L, SRSF12, ZNF385C, AL365202.1, GTF2IP11, DMBT1L1, ZNF470, PLEKHD1,
ZNF774, SLITRK5, ZNF333, NOS2P3, PGBD4, DMAC2L, METTL6, ZNF529, SLC1A6, TPTEP1, ZNF611, CFAP221, CCDC30, ZNF382, AKR1B15, WHAMMP3, CYB5R5, SCRG1, CFAP251, ZNF527, VWA5B1, SPTLC3, ZNF605, ASPA, UNC13C,
TRMT9B, LCLAT1, ANKRD20A3P, KCNA7, ERVW-1, MCF2L2, ANKRD45, SCN1A, LINC00680, RP11-586D19.1, KCNMB3, ZNF765, CCDC144A, CTD-2554C21.2, BSND, GALR1, PLEKHA5, CFAP92, ZNF493, ZNF480, CTD-2311M21.2, CACNB4, FGF13, NANOG, CCL16,
KIAA2012, KCNB1, SPATA6L, ZNF383, CYP46A1, TMEM213, STPG2, KIR3DX1, CYP17A1, PUS7L, LLNLF-187D8.1, USP8, KLRD1, ZNF486, AC005281.1, HTN3, ZNF667, WHAMMP2, HNRNPA1P54, TOGARAM2, TECRL, RP11-454P7.3, SCAND2P, CCDC122, RHD,
KLF8, RP11-574M7.1, ZNF599, CCDC38, ZKSCAN3, RGSL1, CLN5, RP11-646I6.3, CACNA1A, CYP4F8, UNC80, RP11-809N15.3, RP1-274L7.4, LDHAL6CP, CACNG8, TCAF2, GJD4, TSPAN10, PKD1L2, DELEC1, NEGR1, MACROD2, PCDHA4, ZNF445, HTN1,
ZSCAN30, LASP1NB, ACOT11, ZNF99, YWHAQP5, GSTT4, ZNF471, SLC36A2, RP5-961K14.2, CFAP69, RP11-58E21.1, SLC7A14, RD3, ATP8B5P, FBXO15, ZFP14, INSL6, ZNF562, PATE4, RNF222, DMC1, ZNF826P, PDE4DIP, AP006285.1, AP006285.2,
ZNF225, FAM228B, FAM186A, SERTAD4BP, OLA1P3, TIGD1, TEX9, DYNAP, ADAM32, SLC16A10, C12orf60, SNTN, TMC2, RP11-231P20.2, NFX1, ACTG1P9, NXNL2, NTRK3, ASB18, IQCF3, ZNF780A, RP11-386I23.1, EPPIN, MTO1, SHISAL2A,
ZNF571, FAM153CP, POU5F2, RRN3P3, SULT1C5P, KYNU, SIGLEC15, CNDP1, AP002962.1, ZFP42, NIFKP4, RP11-624J6.2, GPR26, EFCAB6, CTCFL, PKD2L2, ANKRD20A19P, INTU, XKR4, TTC7B, ANKRD30BP2, GYG2P1, DRC8, NPFFR1, NPAP1,
TERB1, ZFP82, APELA, ZC3H11D, CA14, RP11-484L7.2, TRAPPC3L, FER1L5, AC008132.13, OPRM1, KCNV1, FAM227A, RP5-1000K24.2, SV2B, RSKR, PINLYP, CFL1P1, AC008072.1, ST8SIA5, HYDIN, SLFN12L, ENAM, ATP5F1AP10, ZNF788P, CFAP107,
CSPG4P12, MED28, CPAMD8, RP11-169L17.3, RP11-507M3.1, SRD5A1, PXMP4, LINC02898, RP11-74M13.4, ZNF26, CFAP74, PPP5D1P, EYS, CATSPER2, PAAF1, GLB1L3, ADCY2, ZC3H6, RP11-453N18.1, TBC1D7, ADGRD2, RP11-307A17.2, PGBD2, SAG, TTC34,
C2orf81, SLC25A45, GOLGA2P11, OR11A1, CHRNB4, SLC4A8, ATP1B4, TNR, FAM153B, TPH2, OR7D2, TCTN1, FRK, RP11-44F14.1, RDH16, WTIP, EFCAB12, RP11-820K3.3, SVOP, BTBD7P1, TMEM78, CCDC125, EML6, ZNF829, ESR2,
AVL9, GOLGA8R, MGAT4C, CARD14, CCDC144BP, AMD1P4, MYO1H, CASP14, MYCBPAP, GRM1, PIGB, L2HGDH, PCDHA10, ZNF681, DRAXIN, ZNF766, GPR137C, ABCA9, RP5-1063M23.3, ZNF716, PCDHGA8, CRPPA, XKR5, ZNF419, RP11-346I3.2

Transcription factor: ZNF813 (zinc finger protein 813)
